Motor Cortex-cluster-RORB+ TNNT2+ Layer 3-5 Glutamatergic Neuron
Homo sapiens, Enrichr library Azimuth 2023

Set type: marker genes of a cell type
Resource: https://azimuth.hubmapconsortium.org/

Genes (9):
- CPNE4 (copine 4)
- FSHR (follicle stimulating hormone receptor)
- IL1RAPL2 (interleukin 1 receptor accessory protein like 2)
- LAMA2 (laminin subunit alpha 2)
- RORB (RAR related orphan receptor B)
- THEMIS (thymocyte selection associated)
- TNNT2 (troponin T2, cardiac type)
- TSHZ2 (teashirt zinc finger homeobox 2)
- UTRN (utrophin)
